creatinine metabolic process
Macaca mulatta, Gene Ontology annotations

The chemical reactions and pathways involving creatinine, 2-amino-1,5-dihydro-1-methyl-4H-imidazol-4-one, an end product of creatine metabolism and a normal constituent of urine.

Identifier: GO:0046449
Synonyms: creatinine metabolism
Parent terms: is a lactam metabolic process
Aspect: biological process
Evidence codes: IEA electronic annotation; ISS sequence or structural similarity

Genes annotated directly (1):
- MME (membrane metalloendopeptidase): involved in, IEA; ISS
